Organism: Danio rerio
Source: FishEnrichr library GO Cellular Component 2018
Set type: genes annotated to a Gene Ontology cellular component

Genes (12):
dnajc15, timm50, romo1, grpel2, timm17a, timm23a, timm23b, grpel1, si:dkey-118j18, dnajc19, timm17b, pam16

Gene list: mitochondrial inner membrane presequence translocase complex (GO:0005744)
